Organism: Homo sapiens
Source: GeneSigDB
Tissue: Brain
Study organism: Human
Platform: affy_U133Plus2
Source paper: PMID 17533364, TableS21

Genes (185):
ABCC3, AC002094.1, AC021683.1, AC027763.2, AC090699.1, AC104698.1, AC126544.1, AC174470.1, ACADVL, ACBD4, ADCY3, AKAP1, ALDH3A2, ALDOC, ALYREF, ANAPC11, ANKFN1, ANKFY1, ANKRD40, ARHGAP23, ARL16, ARMC7, ASGR1, ATP2A3, ATP5MC1,
ATP5PD, ATPAF2, AXIN2, BAIAP2, BIRC5, BIRC6, BPTF, BRCA1, BRIP1, CA10, CBX2, CCDC47, CCL15, CCR7, CD300LF, CDC6, CEP95, CHRNB1, CRK, CTC1, CTD-2514K5.2, CTDNEP1, DCAF7, DHRS7B, DHX40,
DHX57, DPH1, DUS1L, EFCAB13, EIF4A3, EME1, EPN2, ETV4, EZH1, FLII, FLOT2, FOXK2, FTSJ3, GAS7, GEN1, GJC1, GLTPD2, GOSR1, GOSR2, GPATCH11, GPRC5C, GPS1, GPS2, GTF3C2, HADHA,
HCRT, HEXIM1, HSD17B1, ICAM2, INTS2, JMJD6, JPT1, KHK, KIF18B, KPNA2, KPNB1, KRTAP4-8, KSR1, LRRC59, LUC7L3, MAP2K3, MAP2K4, MED13, MED9, MINK1, MKS1, MRPL10, MRPL27, MRPL38, MRPL58,
MRPS23, MRPS7, MSI2, MYO18A, MYO1C, NAT9, NCBP3, NCOR1, NDEL1, NDUFAF8, NEK8, NEURL4, NME1-NME2, NME2, NOL11, NTN1, NUP85, P4HB, PAFAH1B1, PHB1, PHF23, PIGL, PITPNA, PMP22, POLG2,
PPM1D, PSMC5, PTRH2, PYCR1, RAB10, RAD51C, RASD1, RFFL, RNASEH1, RNF135, RPL38, RPS6KB1, SCO1, SCPEP1, SEC14L1, SGSH, SLC25A10, SLC25A19, SLC30A6, SLC35F6, SLC38A10, SMC6, SMCR8, SMG8, SMURF2,
SNORA21, SOS1, SRP68, SRR, SRSF1, SRSF2, STAT3, STX8, SUMO2, SUPT4H1, SYNRG, TACO1, TBX2, TIMM22, TK1, TMEM106A, TMEM220, TMEM97, TNFAIP1, TNFSF13, TOM1L2, TOP2A, TRAPPC1, TRPV2, TSEN54,
TUBD1, UBE2O, ULK2, UTP18, UTP6, VMA12, WIPF2, WSB1, ZBTB4, ZNF18

Signature: Brain_Lastowska07_256genes
Table S2. Gene lists from regions of gain Genes highlighted are over-expressed in 17q gained tumours relative to 17q not gained tumours. Location of genes according to Ensembl Genome Data Resourses  Human Genebuild 41 (http://www.ensembl.org )
